Organism: Macaca mulatta
Source: Gene Ontology annotations
Aspect: cellular component
Further genes annotated only to more specific terms: 12329
Evidence codes: IEA electronic annotation

Genes annotated directly (1):
- MARCKS (myristoylated alanine rich protein kinase C substrate): is active in, IEA

Genes annotated directly: located in, IEA (40):
ADAM10, BSN, CABP5, CACNG2, CACNG3, CALM1, CTNND2, CYLD, DAPK1, DBNL, DGCR8, DLG4, DRC8, ERBB2, ERBB4, FBXO45, GRIN2C, GRIN3A, HSPA4, MYL1, NDST1, NGFR, NLRP6, NOTCH2, PCLO,
PITPNC1, PKP4, PTEN, RBMX, RBMXL1, RBMXL2, RPS6KC1, SCN8A, SNX13, SPTBN5, SYNPO, SYNPO2, SYNPO2L, UBE2D4, UBE3B

GO term: organelle
Organized structure of distinctive morphology and function. Includes the nucleus, mitochondria, plastids, vacuoles, vesicles, ribosomes and the cytoskeleton, and prokaryotic structures such as anammoxosomes and pirellulosomes. Excludes the plasma membrane.
Identifier: GO:0043226
Parent terms: is a cellular anatomical structure
Child terms with annotated genes: organellar ribosome (77); membrane-bounded organelle (11250); membraneless organelle (4743); intracellular organelle (12046); extracellular organelle (100); organelle lumen (4108); organelle membrane contact site (55); kinocilium (9); postsynaptic specialization (285)
